Hypokalemic periodic paralysis
Homo sapiens, Enrichr library Rare Diseases GeneRIF ARCHS4 Predictions

Set type: genes associated with a disease
Resource: https://www.ncbi.nlm.nih.gov/gene/about-generif

Genes (200):
XIRP2, AGBL1, SLC25A4, SYNPO, ATP2B2, ZYG11B, MYH7, CAVIN4, MYL1, SEMA6C, MYOZ3, SCN1B, AKAP6, SHISA4, TEF, TRDN, DUSP26, CLIC5, RBM24, LRRC39, RP11-766F14.2, COX6A2, DPP6, HHATL, SH3BGR,
TRIM54, PFKM, PPDPFL, PDE4DIP, KLHL31, PDLIM3, TCEA3, TNNT3, RPL7P3, ANKRD23, FXYD1, SGCG, TTC7B, CAP2, MYOM3, SLN, SYNPO2L, MSS51, MYH1, TNNC1, ADSS1, PPFIA4, ATP2A1, DHRS7C, MYL11,
DUSP29, CSRP3, RAB12, NRAP, MYOT, TNNI2, ACTN3, RBFOX1, PRKAG3, DUSP13B, NT5C1A, GABBR2, TMEM52, KBTBD12, CH17-472G23.4, AMPD1, ART3, CARNS1, DTNA, KLHL33, MYF6, SMCO1, PYGM, CACNA1S, ZBTB47,
HNRNPA1P54, PGAM2, MYADML2, GPD1L, CLCN4, CALML6, FHL3, TNNT1, ACTA1, TRIM72, USP13, NOS1, ASB2, HJV, SPEG, MYPN, MYO18B, SYNM, COBL, DIRAS2, TCAP, NDRG2, KLHL34, CMYA5, MB,
SRL, MYOM1, ABRA, ALPK3, CASQ1, KLHL38, RILPL1, PPP1R3C, RPL3L, RBFOX3, CKM, TACC2, SMTNL2, ART1, ASB15, SCN2B, BIN1, CKMT2, LMOD3, CLCN1, VGLL2, STYXL2, ASB10, MYH2, TNNC2,
MYOZ1, SCN4A, MYBPC1, ABLIM2, LRRC2, MYOM2, ACTN2, OBSCN, PHKG1, ANKRD2, LMOD2, ENO3, KLHL41, ATP1A2, UCP3, ADPRHL1, SRPK3, TMOD4, CORO6, PERM1, PEBP4, MYBPC2, CAMK2A, CACNG1, RP11-451G4.2,
KIF1B, CAMK2B, JPH1, PROB1, KCNT1, LRRC14B, TMEM38A, PPP1R3A, SMTNL1, FHL1, HSPB8, ASB11, MCF2L2, ACSL6, UNC45B, SYPL2, CA3, SLC36A2, JPH2, FYCO1, MYLK2, LDB3, KCNJ12, SMPX, APOBEC2,
RYR1, CAND2, FBXO40, COQ8A, SMYD1, MYL3, FBP2, SGCA, AGL, SNTA1, C10orf71, STAC3, SVIL, TTN, PADI2, TXLNB, YIPF7, NEB, RTN2, PLPP7, KLHL40, CACNB1, NEURL1, GNAO1, FITM1
